Organism: Homo sapiens
Source: Enrichr library TargetScan microRNA 2017
Set type: predicted targets of a microRNA
Resource: http://www.targetscan.org/

Genes (108):
KLHL26, KY, KCNE1, ZBTB4, ECM2, ZNF578, LRATD2, ADARB2, H1-10, STMN3, RBP7, PVR, SYNPO2L, PPP2R2C, TMEM266, AGAP2, LARP4B, COTL1, PICK1, MAP4K4, ISLR, PRLR, ABCA2, KLC2, FGFR3,
NRXN2, RCAN1, C10orf95, IL20RB, UNC13A, HDAC6, ADAT2, TOX2, CHRNA4, SSTR1, ZNF787, CDHR5, NALF2, SLC38A12, NRGN, MICOS10, SOX2, TEF, PDLIM4, MARVELD1, MIR1915HG, DMAP1, LMAN2, LINC01465, CELSR2,
UBOX5, ZNF319, RBP2, FAM3A, ARHGAP39, HOXA10, PHOX2B, MAFB, SACM1L, NICN1, ADGRA2, PNLIPRP1, PAQR4, PPM1F, SYNM, MAP2K2, MAPK12, DMBX1, IRX2-DT, NACC2, GPR153, DBH, COL18A1, LGI4, ACTL7A,
AGAP3, NEUROD2, CCDC9B, NHLH2, SLC24A4, CTIF, OTULIN, LIMCH1, PARK7, PPFIA3, NFYA, SPEF1, TNRC6B, ZDHHC8, CDKN2B, MICAL3, SDHAF1, AIPL1, RUNX1, ZNF626, ID3, ATCAY, KIF1A, MELTF, OLIG1,
AXIN1, ZDHHC20, SEMA6B, KCMF1, B4GALT4, HDAC4, ZNF317, RASSF8

Gene list: hsa-miR-1181
